Organism: Homo sapiens
Source: Harmonizome dataset GAD Gene-Disease Associations
Set type: disease
Association: gene-disease associations curated from genetic association studies
Measurement: genetic association by data aggregation from genome-wide association and other genetic association studies

Genes (7):
IGKV@, TNFRSF1A, IGLV@, NLRP3, MEFV, TNF, SAA1

Gene list: amyloidosis
An acquired metabolic disease that involves abnormal deposited of amyloid proteins in organs and/or tissues. (Human Disease Ontology, DOID_9120)
